Transcription factor: NPAS4 (neuronal PAS domain protein 4)
Species: Homo sapiens
Database: DoRothEA, low-confidence levels D and E
Confidence scale: A (highest, curated) to E (lowest, predicted from motifs or co-expression)

Confidence E, positive mode of regulation (351):
ACKR3, ACTA2, ACTB, ACTC1, ACTG2, ACTN1, ADAM19, ADARB1, ADCY5, ADCYAP1R1, ADRA1D, AFF3, AJM1, AK5, AKAP6, ALDH1B1, AMIGO2, ANKRD34C, AOC3, AOPEP, ARHGEF17, ARHGEF25, ARHGEF39, ARHGEF9, ARMC3,
ARVCF, ASB2, ATP10A, ATP2B4, BAG2, BCHE, BRSK1, C14orf39, C1QTNF2, C22orf23, C3orf70, CA9, CABP1, CACNA1C, CACNA1H, CACNB2, CALD1, CAMK2A, CAMK2G, CAP2, CASQ1, CASQ2, CBLN1, CBX6, CCDC107,
CCDC136, CCDC9B, CCN1, CCN2, CCN3, CFL2, CHD5, CHRDL1, CHRM3, CKB, CNN1, COL15A1, COL16A1, COL21A1, COL4A5, COL4A6, COL5A1, COL6A1, COL6A2, CPNE6, CPXM2, CSPG4, CSRP1, CTXN1, CYS1,
DAAM2, DACT3, DAGLA, DAPK3, DBNDD2, DCHS2, DCLK2, DENND2B, DES, DGKG, DIP2C, DIP2C-AS1, DKK3, DMD, DMPK, DNAJB5, DPP6, DPYSL3, DSTN, DTNA, DUSP8, DYNC1I1, EGR3, EGR4, EHBP1L1,
ENAH, EPHA7, EPHB1, EPPK1, FABP3, FAM178B, FAM181B, FAT3, FAXC, FBXL22, FERMT2, FHL1, FILIP1, FILIP1L, FLNA, FLNC, FN1, FNBP1, FRRS1L, FXYD6, GABARAP, GALNT17, GIPC3, GJC1, GLIPR2,
GNAO1, GNAZ, GPR17, GPR20, GPR26, GRIK5, HACD1, HAPLN2, HEPH, HEY2, HMCN2, HSD17B6, HSPA2, HSPB6, HSPB7, HTR1B, HTR2A, ICA1L, IGSF9B, IL17B, ILK, IRAG1, ITGA1, ITGA7, ITGA8,
ITGB1BP2, ITGB3, ITIH3, ITIH5, ITPR1, JPH2, KCNA5, KCNAB1, KCNB1, KCNH2, KCNIP3, KCNMA1, KCNMB1, KCNQ4, KCTD16, LBH, LDB3, LDLRAD2, LGI2, LGR6, LIMS2, LMOD1, LOXL1, LTBP1, MACF1,
MAOB, MAP6, MAPK4, MAPK8IP1, MARVELD1, MCAM, METTL24, MICAL1, MICAL3, MICALL1, MN1, MORN5, MPP2, MRGPRF, MSRB3, MXRA7, MYADM, MYEF2, MYH11, MYL6, MYL9, MYLK, MYO3A, MYOCD, MYOM1,
NCALD, NCS1, NEXN, NFASC, NIBAN1, NME4, NPY1R, NR4A1, NRK, NRP2, NRXN3, NT5DC3, NTF3, NTM, NTRK3, OPCML, P2RX1, PALLD, PBXIP1, PCDH7, PCP4, PCP4L1, PCYT1B, PDE5A, PDLIM3,
PDLIM4, PDLIM7, PDZD4, PDZRN4, PGBD1, PGM5, PHYHIP, PI16, PIP5K1C, PIPOX, PKD1, PLD5, PLEKHO1, PLIN4, PLN, PLXNB3, PNCK, POMGNT2, POPDC1, POPDC2, PPP1R12A, PPP1R12B, PPP1R12C, PPP1R14A, PPP1R9A,
PPP2R2B, PRDM16, PRIMA1, PRKG1, PRND, PRSS35, PRUNE2, PTCH2, PTCHD1, PTGES3L, PTGS2, PYGM, RAB9B, RAMP1, RASGRP2, RASL12, RBFOX2, RBFOX3, RBM24, RBM38, RBPMS, RBPMS2, REEP1, REEP2, RERG,
RPS6KL1, RYR2, RYR3, SBSPON, SCHIP1, SCRG1, SCUBE3, SDC3, SGCA, SH3BGR, SLC25A4, SLC26A10P, SLC35F4, SLC45A1, SLC4A3, SLC5A7, SLC8A1, SLC8A2, SLIT2, SLITRK3, SLMAP, SMOC2, SMTN, SORBS1, SORCS3,
SPEG, SPOP, SPTBN4, SRF, SRL, SRPK3, SSC5D, ST6GAL2, STARD9, STK33, STK38L, STUM, STXBP5L, SULF1, SVIL, SYNM, SYNPO2, SYTL2, TAF10, TAGLN, TBC1D1, TBXA2R, TCF7L1, TEAD3, TENT5B,
TES, TGFB1I1, TINAGL1, TMEM158, TMEM35A, TNIP1, TNRC18, TP53TG5, TPCN2, TPM1, TPM2, TPSG1, TRAF5, TSPAN18, TSPAN2, TSPOAP1, TTLL7, TUBA1A, VCL, WDR1, WFDC1, WFDC2, WIPF3, WNK2, WSCD2,
ZYX
